Set: TCTEX1D2
Species: Homo sapiens
Database: Enrichr library BioPlex 2017
Set type: proteins that physically interact with the named protein or belong to its complex
Resource: http://bioplex.hms.harvard.edu/

Genes (11):
DEFB121 SNX6 DYNC2I2 CLMN DYNC2I1 ABHD17A VWA2 COMMD10 ABTB2 SNX2 ABHD17B
